Phenotype: Preterm intraventricular hemorrhage
Species: Homo sapiens
Database: Human Phenotype Ontology gene annotations
Description: Intraventricular hemorrhage that occurs in a premature infant.
Identifier: HP:0030747
Synonyms: Preterm intraventricular haemorrhage
Parent terms: is a Intraventricular hemorrhage

Genes with this phenotype in their diseases (1):
- AMOTL1 (angiomotin like 1): craniofaciocardiohepatic syndrome (OMIM:621192, 1/1)
